Myxoma of heart
Homo sapiens, DisGeNET, all sources

UMLS: C1960546
Class: Neoplastic Process

Score 0.1 to 0.3 (2):
PRKAR1A MYH8

Score below 0.1, mostly text-mined (21):
IGF1, IL6, MAPK3, MTDH, CALB2, CASP3, CCR5, GH1, KIT, MEF2D, MMP2, MUC5AC, PRKACA, CCL3, THBD, VEGFA, MICAL2, PHLPP2, MIB1, MIR217, MIR320A
